Organism: Mus musculus
Source: miEAA, miRWalk GO mature

microRNAs (13):
- mmu-let-7b-5p
- mmu-let-7d-5p
- mmu-miR-124-3p
- mmu-miR-143-3p
- mmu-miR-145a-5p
- mmu-miR-15a-5p
- mmu-miR-19b-3p
- mmu-miR-24-3p
- mmu-miR-301b-3p
- mmu-miR-31-5p
- mmu-miR-324-3p
- mmu-miR-34b-5p
- mmu-miR-7b-5p

microRNA set: GO0043278 response to morphine
